TFCP2 human tf ARCHS4 coexpression
Homo sapiens, Enrichr library ARCHS4 TFs Coexp

Set type: genes whose expression correlates most with the named gene across public RNA-seq samples
Resource: http://amp.pharm.mssm.edu/archs4

Genes (299):
AAAS, AAR2, AASDH, ABCB6, AC004893.10, AC011155.1, AC074141.1, AC080125.1, ADAMTS13, ADNP, AGGF1, AK4, AL138706.1, ANAPC4, ANKRD17, ANKRD18CP, ANKRD26, ANP32A, ANXA2, AP1G2, AP3M2, ARHGAP19, ARHGAP26, ARID3B, ARID4B,
ARL5A, ASH1L, ASNS, ATIC, ATP2B4, AURKC, B4GALT6, BOLA2P3, BPIFB9P, BZW2, C8orf89, CAMKV, CAPRIN2, CBLL1, CCDC60, CCNI, CCSER2, CDC16, CDC25A, CDCA8, CDK5RAP2, CEMP1, CEP290, CGB2, CGGBP1,
CHCHD3, CLEC18B, CNTNAP2, COLGALT2, CPSF1P1, CTB-133G6.1, CTCF, CTD-3131K8.1, CTTN, CUL4A, CYYR1, DAXX, DCTN5, DHX33, DNAJB11, DNAJB5, DNMBP, DOCK3, DPH2, DUSP15, DYNLL1, EEF1A1, EIF4ENIF1, ELOVL6, EML1,
ENC1, EQTN, ERCC8, FAM120B, FGFR3, FXYD6, GDF5, GGT7, GGTLC2, GNL3L, GOPC, GPCPD1, GPR21, GRIA1, GSTM3P1, GTF2H3, GTF2IP4, HMGB1P24, HMGB3P22, HMGB3P4, HMGB3P9, HNRNPA0, HNRNPA1, HNRNPA2B1, HNRNPA3,
HNRNPD, HNRNPH2, HNRNPU, HSFY3P, IFFO1, IGF2BP3, IK, IL12RB2, IL18, IL18BP, IL1RAP, IL34, ILF3, IMPDH2, INMT-MINDY4, INTS6L, INTS9, IQCB1, IREB2, IVD, KCNT2, KDM1A, KDM3A, KIAA0753, KIF7,
KMT5C, KPNA3, KRT18P61, KRT36, KRT8P30, LANCL1, LDHB, LINC02693, LRP12, LRRN1, LSM14A, MACF1, MAML2, MARK2, MCMBP, MED14, METTL25, MMACHC, MORC2, MORF4L1, MRPL17, MSH4, MTHFD1L, MTMR6, MTREX,
MUC20P1, NAA35, NAP1L4, NDUFB1P2, NEURL2, NEUROD6, NIT1, NOB1, NPHP3-ACAD11, NRK, NUDT21, ODF2L, OGA, OR7E162P, OSBP, PABPC1, PAFAH1B1, PANK2, PAPLN, PARPBP, PAXBP1, PDXDC1, PGBD1, PGPEP1L, PHB1P6,
PHC1P1, PKD1P6, PKD2, PLAAT3, PNN, POLE3, POLR1D, PPP1CC, PRR14L, PSIP1, PSKH1, PSTK, PTK2, PTPN12, PUM1, RASA1, RASL10A, RBBP5, RBM12, RCC2, REV1, RFX3, RHOT1P3, ROR2, RP11-102M11.1,
RP11-1264N5.1, RP11-147I3.1, RP11-15J10.1, RP11-193H5.7, RP11-236P24.1, RP11-255H23.2, RP11-307N16.6, RP11-317B7.2, RP11-341D18.6, RP11-551L14.8, RP11-577H5.5, RP11-60E8.4, RP11-744K17.8, RP11-792A8.3, RP3-363L9.1, RP3-399J4.4, RP4-718P11.1, RP5-981L23.2, RPL7AP2, RPS20P33, RPS23P10, RPSAP18, RSF1, RTCB, RTL10,
S100G, SAE1, SALL2, SAMTOR, SASS6, SCRN1, SDR39U1, SEC14L3, SEC24B, SEMA3A, SERBP1, SF3B1, SH2D4B, SIRAL2, SIRT1, SLC25A36, SMARCA1, SMARCA5, SMARCC1, SMC1A, SMIM17, SMO, SMU1, SNRNP48, SON,
SPATA25, SPDL1, SPTLC2, SRGAP2B, SRPK1, SRSF1, SSB, STX2, TARBP1, TBC1D13, TBC1D3L, TCP11L1, TCTN3, TGFBRAP1, TMEM167A, TRIM60P18, TRMT13, TSN, TSSK4, TTC33, TULP3, UBXN7, USP49, UST, UTP14A,
UTP20, VN1R85P, WASH2P, WASHC1, WDR19, WDR75, WEE1, XPO1, XPR1, YWHAQP6, ZBTB48, ZBTB9, ZC3HC1, ZFP14, ZKSCAN8P1, ZMYM4, ZNF195, ZNF266, ZNF286B, ZNF320, ZNF420, ZNF652P1, ZNF676, ZNF680
